purine ribonucleoside triphosphate biosynthetic process
Homo sapiens, Harmonizome dataset GO Biological Process Annotations 2023

The chemical reactions and pathways resulting in the formation of purine ribonucleoside triphosphate, a compound consisting of a purine base linked to a ribose sugar esterified with triphosphate on the sugar. (Gene Ontology, GO_0009206)

Link: http://amigo.geneontology.org/amigo/term/GO_0009206
Set type: biological process
Association: gene-biological process associations from curated gene annotations
Measurement: association by literature curation

Genes (11):
PRKAG2, TGFB1, IMPDH2, IMPDH1, ATP5F1B, ALDOA, NUDT2, ATP5F1C, ATP5F1A, SLC25A13, ATP5PO
